# dexamethasone phosphate

Organism: Homo sapiens
Source: DrugCentral

Targets (4):
- AR (androgen receptor): pKi 5.85; nuclear hormone receptor
- NR3C1 (nuclear receptor subfamily 3 group C member 1): agonist; mechanism of action; pIC50 9.3; nuclear hormone receptor
- NR3C2 (nuclear receptor subfamily 3 group C member 2): pKi 9.44; nuclear hormone receptor
- PGR (progesterone receptor): pKi 6.25; nuclear hormone receptor
